PML (Homo sapiens): relations recorded in MSigDB transcription factor motif sets

PML has its expression controlled by ETS1; GABPA; GABPB2; KAT2B; REPIN1; SPI1; STAT1; STAT2; TP53 [PMID 14992722].